Isometrus maculatus: curated Gene Ontology annotations
Source: UniProt-GOA
Evidence codes: EXP inferred from experiment; IDA direct assay

cytolysis in another organism (biological process, GO:0051715)
- C0HL58 (Peptide Im-5): involved in, IDA in interaction with taxon 9940 PMID:28941793; involved in, IDA in interaction with taxon 562 PMID:28941793; involved in, IDA in interaction with taxon 1423 PMID:28941793

defense response to Gram-negative bacterium (biological process, GO:0050829)
- C0HL58: involved in, IDA in interaction with taxon 562 PMID:28941793

defense response to Gram-positive bacterium (biological process, GO:0050830)
- C0HL58: involved in, IDA in interaction with taxon 1280 PMID:28941793; involved in, IDA in interaction with taxon 1423 PMID:28941793
- C0HL57 (Peptide Im-6): involved in, IDA in interaction with taxon 1280 PMID:28941793; involved in, IDA in interaction with taxon 1423 PMID:28941793
- C0HL59 (Peptide Im-4): involved in, IDA in interaction with taxon 1280 PMID:28941793; involved in, IDA in interaction with taxon 1423 PMID:28941793

killing of cells of another organism (biological process, GO:0031640)
- C0HL58: involved in, IDA in interaction with taxon 6997 PMID:28941793
- C0HL57: involved in, IDA in interaction with taxon 1423 PMID:28941793; involved in, IDA in interaction with taxon 1280 PMID:28941793
- C0HL59: involved in, IDA in interaction with taxon 1280 PMID:28941793; involved in, IDA in interaction with taxon 1423 PMID:28941793

toxin activity (molecular function, GO:0090729)
- C0HL58: enables, IDA PMID:28941793

extracellular region (cellular component, GO:0005576)
- C0HL58: located in, IDA PMID:28941793
- P0CF38 (Im-1): located in, EXP PMID:20139620
- C0HL57: located in, IDA PMID:28941793
- C0HL59: located in, IDA PMID:28941793
- C7B247 (Imcroporin): located in, EXP PMID:28941793
